Organism: Homo sapiens
Source: DISEASES (Jensen lab), knowledge channel; confidence from 1 to 5

Genes annotated directly: confidence 5, MedlinePlus (13):
- COL1A1 (collagen type I alpha 1 chain)
- COL11A1 (collagen type XI alpha 1 chain)
- THBS2 (thrombospondin 2)
- COL9A2 (collagen type IX alpha 2 chain)
- IGF1R (insulin like growth factor 1 receptor)
- COL9A3 (collagen type IX alpha 3 chain)
- CILP (cartilage intermediate layer protein)
- ASPN (asporin)
- IL1A (interleukin 1 alpha)
- CYP27B1 (cytochrome P450 family 27 subfamily B member 1)
- MMP9 (matrix metallopeptidase 9)
- ACAN (aggrecan)
- MMP2 (matrix metallopeptidase 2)

Term: bone deterioration disease
A bone structure disease that results in change or damage of structure located in bone.
Identifier: DOID:0080007
Parent terms: is a bone structure disease
Child terms with annotated genes: degenerative disc disease (13)
